Organism: Homo sapiens
Source: KEA3, HIPPIE library
Content: binding partners from HIPPIE

Interacting proteins (7):
- S100B (S100 calcium binding protein B)
- GUCA1A (guanylate cyclase activator 1A)
- GUCA2B (guanylate cyclase activator 2B)
- NUP43 (nucleoporin 43)
- GUCA1B (guanylate cyclase activator 1B)
- FYN (FYN proto-oncogene, Src family tyrosine kinase)
- RGS9 (regulator of G protein signaling 9)

Kinase: GUCY2D (guanylate cyclase 2D, retinal)
